GO term: ventricular cardiac muscle cell action potential
Species: Rattus norvegicus
Database: Gene Ontology annotations
Description: An action potential that occurs in a ventricular cardiac muscle cell.
Identifier: GO:0086005
Parent terms: is a cardiac muscle cell action potential involved in contraction
Child terms with annotated genes: membrane repolarization during ventricular cardiac muscle cell action potential (11)
Aspect: biological process
Evidence codes: IBA biological aspect of ancestor; IEA electronic annotation; IMP mutant phenotype; ISO sequence orthology

Genes annotated directly (11):
- Ank2 (ankyrin 2): involved in, IEA; ISO
- Snta1 (syntrophin, alpha 1): involved in, IBA; IEA; ISO
- Kcne4 (potassium voltage-gated channel subfamily E regulatory subunit 4): involved in, IBA
- Scn3b (sodium voltage-gated channel beta subunit 3): acts upstream of or within, ISO | involved in, IBA; IEA; ISO
- Cav3 (caveolin 3): involved in, IMP PMID:22879586
- Kcne3 (potassium voltage-gated channel subfamily E regulatory subunit 3): involved in, IBA
- Kcne1 (potassium voltage-gated channel subfamily E regulatory subunit 1): involved in, IBA; ISO
- Gja5 (gap junction protein, alpha 5): acts upstream of or within, ISO
- Kcne2 (potassium voltage-gated channel subfamily E regulatory subunit 2): acts upstream of or within, ISO | involved in, IBA; ISO
- Kcne5 (potassium voltage-gated channel subfamily E regulatory subunit 5): involved in, IBA; IEA; ISO
- Ryr2 (ryanodine receptor 2): involved in, IEA; ISO

Genes annotated directly: involved in, ISO (5):
- Kcnh2 (potassium voltage-gated channel subfamily H member 2)
- Gpd1l (glycerol-3-phosphate dehydrogenase 1 like)
- Kcnq1 (potassium voltage-gated channel subfamily Q member 1)
- Pkp2 (plakophilin 2)
- Scn5a (sodium voltage-gated channel alpha subunit 5)

Further genes annotated to more specific terms (4):
- Scn2b (sodium voltage-gated channel beta subunit 2)
- Dlg1 (discs large MAGUK scaffold protein 1)
- Kcnd3 (potassium voltage-gated channel subfamily D member 3)
- Kcnj8 (potassium inwardly-rectifying channel, subfamily J, member 8)
